# H3K4me3_fibroblast of lung_hg19_5

Organism: Homo sapiens
Source: Harmonizome dataset ENCODE Histone Modification Site Profiles
Set type: histone modification site profile
Association: gene-histone modification site profile associations by modification of histone near gene in cell line
Measurement: histone DNA-binding by ChIP-seq

Genes (2164):
A2M, A4GALT, AAAS, AACS, AADAT, AAGAB, AAK1, AAMDC, AAMP, AANAT, AAR2, AARD, AARS1, AARS2, AARSD1, AASDH, AASDHPPT, AASS, AATF, ABAT, ABCA1, ABCA10, ABCA11P, ABCA17P, ABCA2,
ABCA3, ABCA5, ABCA6, ABCA7, ABCA8, ABCB10, ABCB4, ABCB6, ABCB7, ABCB8, ABCB9, ABCC1, ABCC10, ABCC3, ABCC4, ABCC5, ABCC6, ABCC6P2, ABCD1, ABCD2, ABCD3, ABCD4, ABCE1, ABCF2, ABCF3,
ABCG2, ABCG4, ABHD1, ABHD10, ABHD11, ABHD12, ABHD12B, ABHD13, ABHD14A, ABHD14A-ACY1, ABHD14B, ABHD15, ABHD17A, ABHD17B, ABHD17C, ABHD18, ABHD2, ABHD3, ABHD4, ABHD5, ABHD6, ABHD8, ABI1, ABI2, ABI3,
ABI3BP, ABL1, ABL2, ABLIM1, ABLIM2, ABLIM3, ABRACL, ABT1, ABTB1, ABTB2, ABTB3, ACAA1, ACAA2, ACACA, ACAD10, ACAD11, ACAD8, ACAD9, ACADL, ACADM, ACADS, ACADSB, ACADVL, ACAP2, ACAP3,
ACAT1, ACAT2, ACBD3, ACBD4, ACBD5, ACBD6, ACBD7, ACCS, ACD, ACE, ACER2, ACER3, ACHE, ACIN1, ACKR3, ACLY, ACO1, ACO2, ACOT1, ACOT12, ACOT13, ACOT2, ACOT4, ACOT7, ACOT8,
ACOT9, ACOX1, ACOX2, ACOX3, ACP1, ACP2, ACP3, ACP6, ACRBP, ACSF2, ACSF3, ACSL1, ACSL3, ACSL4, ACSL6, ACSM3, ACSS1, ACSS2, ACSS3, ACTA2, ACTB, ACTG1, ACTG2, ACTL10, ACTL6A,
ACTMAP, ACTN1, ACTN2, ACTN3, ACTN4, ACTR10, ACTR1A, ACTR1B, ACTR2, ACTR3, ACTR3B, ACTR3C, ACTR5, ACTR6, ACTR8, ACTRT3, ACVR1, ACVR1B, ACVR1C, ACVR2A, ACVR2B, ACVRL1, ACY1, ACYP1, ACYP2,
ADA, ADAM10, ADAM12, ADAM15, ADAM17, ADAM19, ADAM22, ADAM23, ADAM32, ADAM33, ADAM5, ADAM9, ADAMTS1, ADAMTS10, ADAMTS12, ADAMTS14, ADAMTS15, ADAMTS19, ADAMTS2, ADAMTS20, ADAMTS3, ADAMTS4, ADAMTS5, ADAMTS6, ADAMTS7,
ADAMTS8, ADAMTS9, ADAMTS9-AS2, ADAMTSL1, ADAMTSL4, ADAMTSL5, ADAP2, ADAR, ADARB1, ADAT1, ADAT2, ADAT3, ADCK1, ADCK2, ADCK5, ADCY1, ADCY3, ADCY4, ADCY5, ADCY6, ADCY8, ADCY9, ADD1, ADD2, ADD3,
ADGB, ADGRA2, ADGRA3, ADGRB2, ADGRB3, ADGRD1, ADGRD2, ADGRE5, ADGRF3, ADGRG6, ADGRL1, ADGRL2, ADGRL4, ADGRV1, ADH1B, ADH1C, ADH5, ADHFE1, ADI1, ADIPOR1, ADIPOR2, ADIRF, ADISSP, ADK, ADM,
ADM2, ADM5, ADNP, ADNP2, ADO, ADORA2B, ADPGK, ADPRH, ADPRM, ADPRS, ADRA1A, ADRA1B, ADRA1D, ADRA2A, ADRB1, ADRB2, ADRM1, ADSL, ADSS1, ADSS2, AEBP1, AEBP2, AEN, AFAP1, AFAP1L1,
AFAP1L2, AFF1, AFF2, AFF4, AFG3L1P, AFG3L2, AFMID, AFTPH, AGA, AGAP1, AGAP11, AGAP3, AGBL2, AGBL3, AGBL4, AGBL5, AGFG1, AGFG2, AGGF1, AGK, AGL, AGMAT, AGO1, AGO2, AGO3,
AGO4, AGPAT1, AGPAT2, AGPAT3, AGPAT4, AGPAT5, AGPS, AGRN, AGRP, AGTPBP1, AGTR1, AGTRAP, AHCTF1, AHCY, AHCYL1, AHCYL2, AHDC1, AHI1, AHNAK, AHNAK2, AHR, AHSA1, AHSA2P, AHSP, AIDA,
AIF1L, AIFM1, AIFM2, AIFM3, AIG1, AIMP1, AIMP2, AIP, AIRIM, AJUBA, AK1, AK2, AK3, AK4, AK5, AK7, AK8, AK9, AKAP1, AKAP10, AKAP11, AKAP12, AKAP13, AKAP5, AKAP7,
AKAP8, AKAP8L, AKAP9, AKIP1, AKIRIN1, AKIRIN2, AKNA, AKR1A1, AKR1B1, AKR1B15, AKR1C1, AKR1E2, AKR7A2, AKR7A3, AKT1, AKT1S1, AKT2, AKT3, AKTIP, ALAD, ALAS1, ALCAM, ALDH16A1, ALDH18A1, ALDH1A1,
ALDH1A2, ALDH1B1, ALDH1L1, ALDH1L2, ALDH2, ALDH3A2, ALDH4A1, ALDH5A1, ALDH6A1, ALDH7A1, ALDH9A1, ALDOA, ALDOC, ALG1, ALG10, ALG10B, ALG11, ALG12, ALG13, ALG14, ALG2, ALG3, ALG5, ALG6, ALG8,
ALG9, ALKBH1, ALKBH2, ALKBH3, ALKBH4, ALKBH5, ALKBH6, ALKBH7, ALKBH8, ALMS1, ALOX15P1, ALOXE3, ALPK1, ALPL, ALS2, ALS2CL, ALX1, ALYREF, AMACR, AMBRA1, AMD1, AMDHD1, AMDHD2, AMER1, AMER2,
AMFR, AMIGO1, AMIGO2, AMIGO3, AMMECR1L, AMN1, AMOT, AMOTL1, AMOTL2, AMPD2, AMPH, AMZ2, AMZ2P1, ANAPC1, ANAPC10, ANAPC11, ANAPC13, ANAPC15, ANAPC16, ANAPC2, ANAPC4, ANAPC5, ANAPC7, ANG, ANGEL1,
ANGEL2, ANGPT1, ANGPT2, ANGPTL1, ANGPTL2, ANGPTL4, ANGPTL5, ANK2, ANK3, ANKAR, ANKDD1A, ANKEF1, ANKFY1, ANKH, ANKHD1, ANKHD1-EIF4EBP3, ANKIB1, ANKLE1, ANKLE2, ANKMY1, ANKMY2, ANKRA2, ANKRD1, ANKRD10, ANKRD11,
ANKRD12, ANKRD13A, ANKRD13B, ANKRD13C, ANKRD13D, ANKRD16, ANKRD17, ANKRD18A, ANKRD18B, ANKRD18DP, ANKRD19P, ANKRD20A5P, ANKRD24, ANKRD26, ANKRD27, ANKRD28, ANKRD29, ANKRD30BL, ANKRD31, ANKRD33B, ANKRD34A, ANKRD35, ANKRD36, ANKRD36B, ANKRD37,
ANKRD39, ANKRD40, ANKRD42, ANKRD44, ANKRD45, ANKRD46, ANKRD49, ANKRD50, ANKRD52, ANKRD53, ANKRD54, ANKRD6, ANKRD9, ANKS1A, ANKS1B, ANKS3, ANKS6, ANKZF1, ANLN, ANO10, ANO2, ANO3, ANO4, ANO5, ANO6,
ANO8, ANP32A, ANP32B, ANP32E, ANPEP, ANTXR1, ANTXR2, ANTXRL, ANXA1, ANXA11, ANXA2, ANXA2R, ANXA3, ANXA4, ANXA5, ANXA6, ANXA7, AOPEP, AOX1, AP1AR, AP1B1, AP1G1, AP1G2, AP1M1, AP1S1,
AP1S2, AP1S3, AP2A1, AP2A2, AP2B1, AP2M1, AP2S1, AP3B1, AP3B2, AP3D1, AP3M1, AP3M2, AP3S1, AP3S2, AP4B1, AP4E1, AP4M1, AP4S1, AP5M1, AP5S1, AP5Z1, APAF1, APBA1, APBA3, APBB1,
APBB2, APBB3, APC, APC2, APCDD1, APCDD1L, APEH, APEX1, APEX2, APH1A, APH1B, API5, APIP, APLF, APLN, APLP1, APLP2, APMAP, APOBEC3B, APOBEC3C, APOBEC3D, APOBEC3F, APOBEC3G, APOC1, APOE,
APOF, APOL1, APOL2, APOL6, APOLD1, APOM, APOO, APOOL, APP, APPBP2, APPL1, APPL2, APRT, APTX, AQP11, AQP3, AQR, AR, ARAF, ARAP1, ARAP2, ARAP3, ARCN1, AREG, AREL1,
ARF1, ARF3, ARF4, ARF5, ARF6, ARFGAP1, ARFGAP2, ARFGAP3, ARFGEF1, ARFGEF2, ARFGEF3, ARFIP1, ARFIP2, ARFRP1, ARG2, ARGLU1, ARHGAP1, ARHGAP10, ARHGAP11A, ARHGAP11B, ARHGAP12, ARHGAP17, ARHGAP18, ARHGAP19, ARHGAP19-SLIT1,
ARHGAP20, ARHGAP21, ARHGAP22, ARHGAP23, ARHGAP24, ARHGAP26, ARHGAP29, ARHGAP31, ARHGAP33, ARHGAP4, ARHGAP42, ARHGAP44, ARHGAP5, ARHGAP5-AS1, ARHGAP6, ARHGDIA, ARHGEF1, ARHGEF10, ARHGEF10L, ARHGEF11, ARHGEF12, ARHGEF17, ARHGEF18, ARHGEF2, ARHGEF25,
ARHGEF26, ARHGEF26-AS1, ARHGEF28, ARHGEF3, ARHGEF37, ARHGEF39, ARHGEF40, ARHGEF6, ARHGEF7, ARHGEF9, ARID1A, ARID1B, ARID2, ARID3A, ARID3B, ARID4A, ARID4B, ARID5A, ARID5B, ARIH1, ARIH2, ARIH2OS, ARK2N, ARL1, ARL10,
ARL13B, ARL14EP, ARL15, ARL16, ARL2, ARL2-SNX15, ARL2BP, ARL3, ARL4A, ARL4C, ARL4D, ARL5A, ARL5B, ARL5C, ARL6, ARL6IP1, ARL6IP4, ARL6IP5, ARL6IP6, ARL8A, ARL8B, ARL9, ARMC1, ARMC10, ARMC2,
ARMC3, ARMC5, ARMC6, ARMC7, ARMC8, ARMC9, ARMCX1, ARMCX2, ARMCX3, ARMCX4, ARMCX5, ARMCX5-GPRASP2, ARMCX6, ARMH1, ARMH3, ARMH4, ARNT, ARNT2, ARPC1A, ARPC1B, ARPC2, ARPC3, ARPC4, ARPC4-TTLL3, ARPC5,
ARPC5L, ARPIN, ARPIN-AP3S2, ARPP19, ARRB1, ARRB2, ARRDC1, ARRDC1-AS1, ARRDC2, ARRDC3, ARRDC4, ARSA, ARSB, ARSD, ARSG, ARSI, ARSJ, ARSK, ARSL, ART3, ART5, ARTN, ARV1, ARVCF, AS3MT,
ASAH1, ASAH2B, ASAP1, ASAP2, ASAP3, ASB1, ASB13, ASB16-AS1, ASB3, ASB5, ASB6, ASB7, ASB8, ASCC1, ASCC2, ASCC3, ASCL1, ASF1A, ASF1B, ASGR1, ASH1L, ASH2L, ASIC1, ASL, ASNS,
ASNSD1, ASPH, ASPHD1, ASPHD2, ASPM, ASPSCR1, ASRGL1, ASS1, ASTE1, ASTN1, ASXL1, ASXL2, ASXL3, ATAD1, ATAD2, ATAD2B, ATAD3A, ATAD3B, ATAD5, ATE1, ATF1, ATF2, ATF3, ATF4, ATF5,
ATF6, ATF6B, ATF7, ATF7IP, ATF7IP2, ATG10, ATG101, ATG12, ATG13, ATG14, ATG16L1, ATG16L2, ATG2A, ATG2B, ATG3, ATG4A, ATG4B, ATG4C, ATG4D, ATG5, ATG7, ATG9A, ATIC, ATL1, ATL2,
ATL3, ATM, ATMIN, ATN1, ATOH1, ATOH7, ATOH8, ATOX1, ATP10A, ATP10D, ATP11A, ATP11B, ATP13A1, ATP13A2, ATP1A1, ATP1A1-AS1, ATP1A2, ATP1B1, ATP1B2, ATP1B3, ATP2A1, ATP2A2, ATP2A3, ATP2B4, ATP5F1A,
ATP5F1B, ATP5F1C, ATP5F1D, ATP5F1E, ATP5IF1, ATP5MC1, ATP5MC2, ATP5MC3, ATP5ME, ATP5MF, ATP5MF-PTCD1, ATP5MG, ATP5MJ, ATP5PB, ATP5PD, ATP5PF, ATP5PO, ATP6AP1, ATP6AP2, ATP6V0A1, ATP6V0A2, ATP6V0B, ATP6V0C, ATP6V0CP3, ATP6V0D1,
ATP6V0E1, ATP6V0E2, ATP6V1A, ATP6V1B2, ATP6V1C1, ATP6V1C2, ATP6V1D, ATP6V1E1, ATP6V1F, ATP6V1G1, ATP6V1G2, ATP6V1H, ATP7A, ATP7B, ATP8A1, ATP8B1, ATP8B2, ATP8B3, ATP8B5P, ATP9A, ATP9B, ATPAF1, ATPAF2, ATR, ATRAID,
ATRIP, ATRN, ATRNL1, ATRX, ATXN1, ATXN10, ATXN1L, ATXN2, ATXN2L, ATXN3, ATXN7, ATXN7L1, ATXN7L2, ATXN7L3, ATXN7L3B, AUH, AUNIP, AUP1, AURKA, AURKAIP1, AURKB, AUTS2, AVEN, AVL9, AVPI1,
AVPR1A, AVPR1B, AXDND1, AXIN1, AXIN2, AXL, AZI2, AZIN1, AZIN2, B2M, B3GALNT1, B3GALNT2, B3GALT2, B3GALT4, B3GALT5-AS1, B3GALT6, B3GAT2, B3GAT3, B3GLCT, B3GNT1, B3GNT2, B3GNT4, B3GNT5, B3GNT8, B3GNT9,
B4GALNT2, B4GALNT3, B4GALNT4, B4GALT1, B4GALT2, B4GALT3, B4GALT4, B4GALT5, B4GALT6, B4GALT7, B9D1, B9D2, BAALC, BAALC-AS2, BABAM1, BABAM2, BACC1, BACE1, BACE2, BACH1, BACH2, BAD, BAG1, BAG2, BAG3,
BAG4, BAG5, BAHCC1, BAHD1, BAIAP2, BAIAP2L1, BAK1, BAMBI, BANF1, BANK1, BANP, BAP1, BARD1, BARHL1, BARX2, BASP1, BATF2, BATF3, BAX, BAZ1A, BAZ1B, BAZ2A, BAZ2B, BBC3, BBIP1,
BBLN, BBOF1, BBS1, BBS10, BBS12, BBS2, BBS4, BBS5, BBS7, BBS9, BBX, BCAM, BCAN, BCAP29, BCAP31, BCAR1, BCAR3, BCAS2, BCAS3, BCAS4, BCAT1, BCAT2, BCCIP, BCDIN3D, BCHE,
BCKDHA, BCKDHB, BCKDK, BCL10, BCL11A, BCL11B, BCL2, BCL2A1, BCL2L1, BCL2L11, BCL2L12, BCL2L13, BCL2L2, BCL2L2-PABPN1, BCL3, BCL6, BCL7A, BCL7B, BCL7C, BCL9, BCL9L, BCLAF1, BCO1, BCO2, BCOR,
BCR, BCS1L, BDH2, BDKRB1, BDKRB2, BDNF, BDNF-AS, BDP1, BECN1, BEND3, BEND4, BEND5, BEND6, BEST4, BET1, BET1L, BEX1, BEX2, BEX4, BFAR, BFSP1, BGN, BHLHA15, BHLHA9, BHLHE22,
BHLHE40, BHLHE41, BHMT, BHMT2, BICC1, BICD1, BICD2, BICDL1, BID, BIK, BIN1, BIN3, BIRC2, BIRC3, BIRC5, BIRC6, BIVM, BKGD, BLCAP, BLM, BLMH, BLNK, BLOC1S1, BLOC1S1-RDH5, BLOC1S2,
BLOC1S3, BLOC1S4, BLOC1S5, BLOC1S5-TXNDC5, BLOC1S6, BLVRA, BLVRB, BLZF1, BMAL1, BMAL2, BMERB1, BMF, BMI1, BMP1, BMP2, BMP2K, BMP3, BMP4, BMP5, BMP6, BMPER, BMPR1A, BMPR1B, BMPR2, BMS1,
BMS1P4, BNC1, BNC2, BNIP1, BNIP2, BNIP3, BNIP3L, BOC, BOD1, BOD1L1, BOK, BOK-AS1, BOLA1, BOLA3, BOLA3-DT, BOLL, BOP1, BORA, BORCS6, BORCS7, BORCS7-ASMT, BPGM, BPHL, BPNT1, BPTF,
BRAF, BRAP, BRAT1, BRCA1, BRCA2, BRCC3, BRD1, BRD3, BRD4, BRD7, BRD8, BRD9, BRF1, BRF2, BRI3, BRI3BP, BRINP2, BRINP3, BRIP1, BRIX1, BRK1, BRME1, BRMS1, BRMS1L, BROX,
BRPF1, BRPF3, BRSK1, BRSK2, BRWD1, BRWD1-AS1, BRWD3, BSCL2, BSDC1, BSG, BSN, BSN-DT, BSPRY, BST1, BTAF1, BTBD1, BTBD10, BTBD19, BTBD2, BTBD3, BTBD6, BTBD7, BTBD8, BTBD9, BTC,
BTD, BTF3, BTF3L4, BTG1, BTG2, BTG3, BTG4, BTN1A1, BTN2A1, BTN2A2, BTN2A3P, BTN3A1, BTN3A2, BTN3A3, BTRC, BUB1, BUB1B, BUB3, BUD13, BUD31, BYSL, BZW1, BZW2, C10orf53, C10orf67,
C10orf88, C10orf95, C11orf24, C11ORF48, C11orf58, C11orf65, C11orf68, C11orf71, C11orf87, C11orf91, C11orf96, C12orf43, C12orf56, C12orf57, C12orf60, C12orf71, C12orf75, C14orf119, C14orf132, C14orf39, C14orf93, C15orf40, C15orf61, C16orf46, C16orf86,
C16orf95, C17orf100, C17orf107, C17orf58, C17orf75, C18ORF21, C18orf32, C18orf54, C19orf12, C19orf25, C19orf44, C19orf47, C19orf48P, C19orf53, C19orf73, C1D, C1GALT1, C1GALT1C1, C1orf115, C1orf122, C1orf159, C1orf174, C1orf198, C1orf21, C1orf216,
C1orf220, C1orf35, C1orf50, C1orf52, C1orf53, C1orf54, C1orf56, C1orf74, C1QBP, C1QL1, C1QL3, C1QL4, C1QTNF1, C1QTNF2, C1QTNF4, C1QTNF6, C1QTNF7, C1R, C1RL, C1RL-AS1, C1S, C20orf144, C20orf96, C21orf58, C21orf91,
C21orf91-OT1, C22orf15, C22orf23, C22orf39, C22orf46P, C2CD2, C2CD2L, C2CD3, C2CD4A, C2CD5, C2orf15, C2orf42, C2orf68, C2orf69, C2orf76, C3orf18, C3orf36, C3orf38, C3orf52, C3orf62, C3orf70, C3orf80, C4orf33, C4orf36, C4orf46,
C5orf15, C5orf22, C5orf24, C5orf34, C5orf52, C5orf63, C6orf118, C6orf120, C6orf132, C6orf141, C6orf52, C6orf62, C6orf89, C7, C7orf25, C7orf57, C8G, C8orf33, C8orf34, C8orf44, C8orf44-SGK3, C8orf48, C8orf58, C8orf76, C8orf82,
C9orf163, C9orf40, C9orf43, C9orf50, C9orf72, C9orf78, C9orf85, CA11, CA12, CA13, CA14, CA2, CA3, CA5B, CA5BP1, CA8, CAAP1, CAB39, CAB39L, CABCOCO1, CABIN1, CABLES1, CABLES2, CABYR, CACFD1,
CACHD1, CACNA1C, CACNA1D, CACNA1G, CACNA1S, CACNA2D1, CACNA2D3, CACNB1, CACNB2, CACNB3, CACNB4, CACTIN, CACTIN-AS1, CACUL1, CACYBP, CAD, CADM1, CADM2, CADM4, CADPS, CADPS2, CAGE1, CAHM, CALB1, CALB2,
CALCA, CALCB, CALCOCO1, CALCOCO2, CALCRL, CALD1, CALHM2, CALM1, CALM2, CALM3, CALR, CALR3, CALU, CALY, CAMK1, CAMK1D, CAMK1G, CAMK2D, CAMK2G, CAMK2N1, CAMK2N2, CAMK4, CAMKK1, CAMKK2, CAMKMT,
CAMLG, CAMSAP1, CAMSAP2, CAMTA1, CAMTA2, CAND1, CAND2, CANT1, CANX, CAP1, CAP2, CAPG, CAPN1, CAPN10, CAPN15, CAPN2, CAPN5, CAPN7, CAPNS1, CAPRIN1, CAPRIN2, CAPS2, CAPZA1, CAPZA2, CAPZB,
CARD10, CARD16, CARD19, CARD6, CARD8, CARF, CARHSP1, CARINH, CARM1, CARNMT1, CARS1, CARS2, CASC15, CASC2, CASC3, CASD1, CASK, CASKIN2, CASP10, CASP2, CASP3, CASP4, CASP6, CASP7, CASP8,
CASP8AP2, CASP9, CASS4, CAST, CASZ1, CAT, CATSPER2P1, CATSPERD, CATSPERE, CATSPERG, CATSPERT, CAV1, CAV2, CBARP, CBFA2T2, CBFB, CBL, CBLB, CBLL1, CBLN2, CBLN3, CBR1, CBR3, CBR4, CBS,
CBX1, CBX2, CBX3, CBX3P2, CBX4, CBX5, CBX6, CBX7, CBX8, CBY1, CC2D1A, CC2D1B, CC2D2A, CC2D2B, CCAR1, CCAR2, CCBE1, CCDC102A, CCDC102B, CCDC106, CCDC107, CCDC110, CCDC112, CCDC117, CCDC12,
CCDC121, CCDC122, CCDC124, CCDC126, CCDC127, CCDC13, CCDC134, CCDC136, CCDC137, CCDC138, CCDC14, CCDC141, CCDC142, CCDC144BP, CCDC146, CCDC148, CCDC15, CCDC150, CCDC152, CCDC157, CCDC159, CCDC160, CCDC163, CCDC167, CCDC169,
CCDC169-SOHLH2, CCDC170, CCDC171, CCDC174, CCDC175, CCDC178, CCDC18, CCDC180, CCDC181, CCDC184, CCDC186, CCDC22, CCDC24, CCDC25, CCDC28A, CCDC28B, CCDC3, CCDC32, CCDC34, CCDC38, CCDC39, CCDC40, CCDC42, CCDC43, CCDC47,
CCDC50, CCDC51, CCDC57, CCDC59, CCDC6, CCDC61, CCDC62, CCDC63, CCDC66, CCDC68, CCDC69, CCDC7, CCDC71, CCDC71L, CCDC73, CCDC74A, CCDC74B, CCDC77, CCDC78, CCDC8, CCDC80, CCDC81, CCDC82, CCDC83, CCDC85A,
CCDC85B, CCDC85C, CCDC86, CCDC87, CCDC88A, CCDC88C, CCDC89, CCDC9, CCDC90B, CCDC92, CCDC93, CCDC97, CCDC9B, CCKBR, CCL2, CCL20, CCM2, CCNA1, CCNA2, CCNB1, CCNB1IP1, CCNB2, CCNC, CCND1, CCND2,
CCND3, CCNDBP1, CCNE1, CCNE2, CCNF, CCNG1, CCNG2, CCNH, CCNI, CCNI2, CCNJ, CCNJL, CCNK, CCNL1, CCNL2, CCNO, CCNT1, CCNT2, CCNYL1, CCP110, CCPG1, CCR10, CCRL2, CCS, CCSAP,
CCSER1, CCSER2, CCT2, CCT3, CCT4, CCT5, CCT6A, CCT6A2P, CCT6A3P, CCT6B, CCT7, CCT8, CCZ1, CCZ1B, CD109, CD14, CD151, CD160, CD164, CD1D, CD200, CD24, CD248, CD274, CD276,
CD2AP, CD2BP2, CD302, CD320, CD34, CD38, CD4, CD40, CD44, CD46, CD47, CD55, CD58, CD59, CD63, CD68, CD72, CD81, CD82, CD83, CD8A, CD9, CD99L2, CDA, CDADC1,
CDAN1, CDC123, CDC14A, CDC14B, CDC16, CDC20, CDC20B, CDC23, CDC25A, CDC25B, CDC25C, CDC26, CDC27, CDC34, CDC37, CDC37L1, CDC40, CDC42, CDC42BPA, CDC42BPB, CDC42EP1, CDC42EP2, CDC42EP3, CDC42EP4, CDC42EP5,
CDC42SE1, CDC42SE2, CDC45, CDC5L, CDC6, CDC7, CDC73, CDCA2, CDCA3, CDCA4, CDCA5, CDCA7, CDCA7L, CDCA8, CDCP1, CDH10, CDH11, CDH12, CDH13, CDH18, CDH2, CDH24, CDH4, CDH6, CDH9,
CDHR2, CDIN1, CDIP1, CDIPT, CDK1, CDK10, CDK11A, CDK11B, CDK12, CDK13, CDK15, CDK16, CDK17, CDK18, CDK19, CDK2, CDK20, CDK2AP1, CDK2AP2, CDK4, CDK5, CDK5R1, CDK5R2, CDK5RAP1, CDK5RAP2,
CDK5RAP3, CDK6, CDK7, CDK8, CDK9, CDKAL1, CDKL1, CDKL2, CDKL3, CDKL4, CDKL5, CDKN1A, CDKN1B, CDKN1C, CDKN2A, CDKN2A-AS1, CDKN2AIP, CDKN2B, CDKN2B-AS1, CDKN2C, CDKN2D, CDKN3, CDNF, CDO1, CDON,
CDPF1, CDR2, CDR2L, CDRT15P3, CDS1, CDS2, CDT1, CDV3, CDYL2, CEBPA, CEBPB, CEBPD, CEBPG, CEBPZ, CECR2, CELF1, CELF2, CELF4, CELF6, CELSR3, CEMIP, CEMP1, CENATAC, CENPA, CENPB,
CENPBD1P, CENPC, CENPE, CENPF, CENPH, CENPI, CENPK, CENPL, CENPM, CENPN, CENPO, CENPP, CENPQ, CENPS, CENPS-CORT, CENPT, CENPU, CENPV, CENPW, CEP104, CEP112, CEP120, CEP126, CEP128, CEP131,
CEP135, CEP15, CEP152, CEP162, CEP164, CEP170, CEP170B, CEP19, CEP192, CEP250, CEP290, CEP295, CEP350, CEP41, CEP44, CEP55, CEP57, CEP57L1, CEP63, CEP68, CEP70, CEP72, CEP76, CEP78, CEP83,
CEP85, CEP85L, CEP89, CEP95, CEP97, CEPT1, CERCAM, CERK, CERKL, CERS1, CERS2, CERS4, CERS5, CERS6, CES1, CES1P1, CES2, CETN2, CETN3, CETN4P, CFAP119, CFAP161, CFAP184, CFAP20, CFAP206,
CFAP20DC, CFAP210, CFAP221, CFAP263, CFAP276, CFAP298, CFAP299, CFAP300, CFAP36, CFAP410, CFAP418, CFAP43, CFAP44, CFAP46, CFAP47, CFAP52, CFAP53, CFAP57, CFAP58, CFAP61, CFAP65, CFAP68, CFAP69, CFAP70, CFAP77,
CFAP90, CFAP95, CFAP97, CFAP97D1, CFD, CFDP1, CFH, CFI, CFL1, CFL1P1, CFL2, CFLAR, CFTR, CGB7, CGGBP1, CGN, CGNL1, CHCT1, CHLSN, CIMIP5, CIMIP6, CLBA1, CLMB, COA8, COQ8A,
COQ8B, COXFA4L3, CPAP, CPLANE1, CRYBG1, CSTPP1, CYBC1, CYREN, CZIB, DCPH1, DEMA1, DEPP1, DEUP1, DGLUCY, DIPK2A, DMAC2, DMAC2L, DNAAF19, DNAAF8, DNAAF9, DNAI7, DOCK8-AS1, DORIP1, DRC2, EMSY,
EPCIP-AS1, ERG28, FAAP100, FAAP24, FAM120A2P, FAM174C, FAM241A, FBXW10B, FERRY3, FIRRM, FMC1, FNDC11, FSAF1, GATD3, GET3, GOLM2, GON7, GPAT3, GPAT4, GPRASP3, GRK2, GRK3, HAPSTR1, HDHD5-AS1, HDIP1,
HIKESHI, HOATZ, HPF1, HROB, IFTAP, IHO1, ILRUN, INAVA, INTS13, INTS15, IRX2-DT, JHY, KCNJ5-AS1, KICS2, KNL1, KYAT1, KYAT3, LIAT1, LINC01621, LINC02693, LINC02875, LINC02897, LINC02908, LINC02909, LINC03042,
LTAP1, LY6S-AS1, MACIR, MAIP1, MAPDA, MCUB, METTL26, MICOS13, MIR1915HG, MISO1, MIX23, MOSMO, MRNIP, MTNAP1, MTRES1, MTRFR, MYG1, NAXD, NAXE, NCBP3, NDUFAF8, NICOL1, NKAPD1, NOCT, NOPCHAP1,
ODAD1, ODAD2, ODAD3, ODR4, PAK6-AS1, PALM2AKAP2, PAXX, PCOTH, PEAK3, PEX39, PGCKA1, PGGHG, PHAF1, PIERCE1, POLR1G, POPDC1, POPDC1-AS1, PRMT2IP, PRXL2C, QNG1, QTGAL, RAB5IF, RBIS, REX1BD, RIMOC1,
RIOX1, RLIG1, RMC1, RMP64, RNF32-DT, RPP38-DT, RTL10, RTRAF, RUSF1, S1PR3, SAMTOR, SELENOH, SGF29, SHFL, SHLD1, SLF1, SLIRP-OT1, SMIM29, SNHG28, SNHG32, SPACA9, SPINDOC, SPMAP1, SPMIP4, SPOUT1,
SPRING1, STMP1, STUM, SVBP, TCIM, TEDC1, TEDC2, TIMM29, TLE5, TMEM121B, TMEM132E-DT, TMEM250, TMEM266, TMEM267, TMEM268, TOP6BL, TRAPPC14, TRIR, TRMO, TSLIG2, TWNK, UQCC6, VMA22, VPS35L, VPS50,
VSIR, VXN, WASHC3, WDCP, XTBD1, YJU2, YJU2B, YWHAH-AS1, ZFTA, ZNF22-AS1, ZNG1A, ZNG1B, ZNG1C, ZNG1E
